Organism: Homo sapiens
Source: Harmonizome

DHFR2, DPYD, TK1, TK2 (thymidine metabolic process; The chemical reactions and pathways involving thymidine, deoxyribosylthymine thymine 2-deoxyriboside, a deoxynucleoside very widely distributed but occurring almost entirely as phosphoric esters in deoxynucleotides and deoxyribonucleic acid, DNA. (Gene Ontology, GO_0046104))
FGF10, GLI2, NOG, TP63 (prostatic bud formation; The morphogenetic process in which a region of the fetal urogenital sinus epithelium is specified to become the prostate, resulting in prostate bud outgrowth. (Gene Ontology, GO_0060513))
NOP14, UTP20 (rrna 5'-end processing; Any process involved in forming the mature 5' end of an rRNA molecule. (Gene Ontology, GO_0000967))
ALDH3A2, PECR (phytol metabolic process; The chemical reactions and pathways involving phytol, (2E,7R,11R)-3,7,11,15-tetramethylhexadec-2-en-1-ol. (Gene Ontology, GO_0033306))
CHRDL1 (compound eye development; The process whose specific outcome is the progression of the compound eye over time, from its formation to the mature structure. The compound eye is an organ of sight that contains multiple repeating units, often arranged hexagonally. Each unit has its own lens and photoreceptor cell(s) and can generate either a single pixelated image or multiple images, per eye. (Gene Ontology, GO_0048749))
HAAO, KMO, KYNU (anthranilate metabolic process; The chemical reactions and pathways involving anthranilate (2-aminobenzoate). (Gene Ontology, GO_0043420))
ACSS1, ACSS2, ALDH5A1 (acetate metabolic process; The chemical reactions and pathways involving acetate, the anion of acetic acid. (Gene Ontology, GO_0006083))
CMPK1, ENTPD4 (udp metabolic process; The chemical reactions and pathways involving UDP, uridine (5'-)diphosphate. (Gene Ontology, GO_0046048))
ZPR1 (dna endoreduplication; Regulated re-replication of DNA within a single cell cycle, resulting in an increased cell ploidy. An example of this process occurs in the synthesis of Drosophila salivary gland cell polytene chromosomes. (Gene Ontology, GO_0042023))
RAB10 (basolateral protein localization; Any process in which a protein is transported to, or maintained in, basolateral regions of the cell. (Gene Ontology, GO_0061467))
CMTR1, CMTR2, METTL14, METTL3, WTAP (mrna methylation; The posttranscriptional addition of methyl groups to specific residues in an mRNA molecule. (Gene Ontology, GO_0080009))
ERI1, ERI3, EXOSC2, EXOSC3, RPS21, RPSA (rrna 3'-end processing; Any process involved in forming the mature 3' end of an rRNA molecule. (Gene Ontology, GO_0031125))
NUDT16, SHQ1 (negative regulation of rrna processing; Any process that stops, prevents, or reduces the frequency, rate or extent of rRNA processing. (Gene Ontology, GO_2000233))
CHPT1, LPCAT2, PAFAH1B1, PLA2G4A, PLA2G5 (platelet activating factor metabolic process; The chemical reactions and pathways involving platelet activating factor, 1-O-alkyl-2-acetyl-sn-glycerol 3-phosphocholine, where alkyl = hexadecyl or octadecyl. Platelet activating factor is an inflammatory mediator released from a variety of cells in response to various stimuli. (Gene Ontology, GO_0046469))
DCLRE1B, TERF1, TERF2 (telomeric loop formation; The process in which linear telomeric DNA is remodeled into duplex loops, by the invasion of a 3' single-stranded overhang into the duplex region. (Gene Ontology, GO_0031627))
MTARC1, MTARC2, POR (nitrate metabolic process; The chemical reactions and pathways involving nitrates, inorganic or organic salts and esters of nitric acid. (Gene Ontology, GO_0042126))
VPS52 (embryonic ectodermal digestive tract development; The process, occurring during the embryonic phase, whose specific outcome is the progression of the ectodermal gut over time, from its formation to the mature structure. (Gene Ontology, GO_0048611))
CDC45 (mitotic dna replication preinitiation complex assembly; Any DNA replication preinitiation complex assembly that is involved in mitotic cell cycle. (Gene Ontology, GO_1902977))
EXOSC2, EXOSC3, INTS1, USB1 (snrna 3'-end processing; Any process involved in forming the mature 3' end of an snRNA molecule. (Gene Ontology, GO_0034472))
FLAD1 (fad metabolic process; The chemical reactions and pathways involving FAD, the oxidized form of flavin adenine dinucleotide. (Gene Ontology, GO_0046443))
CDC45 (pre-replicative complex assembly; The aggregation, arrangement and bonding together of a set of components to form the pre-replicative complex, a protein-DNA complex that forms at the origin of replication during the initial step of DNA replication and allows the origin to become competent, or 'licensed', for replication. (Gene Ontology, GO_0036388))
CAVIN3 (regulation of fermentation; Any process that modulates the frequency, rate or extent of fermentation, the anaerobic enzymatic conversion of organic compounds, especially carbohydrates, to other compounds, especially to ethyl alcohol, resulting in energy in the form of adenosine triphosphate (ATP). (Gene Ontology, GO_0043465))
NOP14, PIWIL2, PNPT1, TRMT10C, UTP20 (rna 5'-end processing; Any process involved in forming the mature 5' end of an RNA molecule. (Gene Ontology, GO_0000966))
ANXA1, ZRANB3 (dna rewinding; The process in which interchain hydrogen bonds between two single-stranded DNA (ssDNA) are reformed to regenerate double-stranded DNA (dsDNA). ssDNA is often bound and stabilized by proteins such as replication protein A (RPA) to form ssDNA bubbles. The bubbles can be rewound by ATP-dependent motors to reform base pairs between strands and thus dsDNA. (Gene Ontology, GO_0036292))
AS3MT (arsonoacetate metabolic process; The chemical reactions and pathways involving arsonoacetate, a synthetic, organic compound containing a single arsenic atom. Arsonoacetate and other arsenic containing compounds are used in agricultural applications as animal feed additives, cotton defoliants and post-emergence grass herbicides. (Gene Ontology, GO_0018872))
SLC44A4 (acetylcholine secretion; The regulated release of acetylcholine by a cell. (Gene Ontology, GO_0061526))
NAGK, RENBP (mannosamine metabolic process; The chemical reactions and pathways involving mannosomine, 2-amino-2-deoxymannose; the D-isomer is a constituent of neuraminic acids as well as mucolipids and mucoproteins. (Gene Ontology, GO_0006050))
ACP5, ENPP1, FLAD1, RFK, SLC52A3 (flavin-containing compound metabolic process; The chemical reactions and pathways involving a flavin, any derivative of the dimethylisoalloxazine (7,8-dimethylbenzo[g]pteridine-2,4(3H,10H)-dione) skeleton, with a substituent on the 10 position. (Gene Ontology, GO_0042726))
FH, GOT1, GOT2 (fumarate metabolic process; The chemical reactions and pathways involving fumarate, the anion of trans-1,2-ethenedicarboxylic acid, the diastereoisomer of maleate. It is a key intermediate in metabolism and is formed in the TCA cycle from succinate and converted into malate. (Gene Ontology, GO_0006106))
ICAM1, RFTN1 (t cell antigen processing and presentation; The process in which a T cell expresses antigen (peptide or lipid) on its cell surface in association with an MHC protein complex. (Gene Ontology, GO_0002457))

Collection: GO Biological Process Annotations 2015
